# GO0033180 proton transporting v type atpase v1 domain

Organism: Mus musculus
Source: miEAA, miRWalk GO mature

microRNAs (6):
- mmu-miR-7b-5p
- mmu-miR-181a-5p
- mmu-miR-324-3p
- mmu-miR-19b-3p
- mmu-let-7b-5p
- mmu-miR-26a-5p
